Organism: Mus musculus
Source: Alliance of Genome Resources disease annotations
Evidence codes: IEA electronic annotation

Associated genes (24):
- Mif (macrophage migration inhibitory factor (glycosylation-inhibiting factor)): marker via orthology, IEA based on Mif (Rno)
- Ngf (nerve growth factor): marker via orthology, IEA based on Ngf (Rno)
- Ddit3 (DNA-damage inducible transcript 3): marker via orthology, IEA based on Ddit3 (Rno)
- Igf1 (insulin-like growth factor 1): marker via orthology, IEA based on Igf1 (Rno)
- S100b (S100 protein, beta polypeptide, neural): marker via orthology, IEA based on S100b (Rno)
- Aldoc (aldolase C, fructose-bisphosphate): marker via orthology, IEA based on Aldoc (Rno)
- Ntrk2 (neurotrophic tyrosine kinase, receptor, type 2): marker via orthology, IEA based on Ntrk2 (Rno)
- Mt3 (metallothionein 3): marker via orthology, IEA based on Mt3 (Rno)
- Cx3cr1 (C-X3-C motif chemokine receptor 1): marker via orthology, IEA based on Cx3cr1 (Rno)
- Il16 (interleukin 16): marker via orthology, IEA based on Il16 (Rno)
- Xbp1 (X-box binding protein 1): marker via orthology, IEA based on Xbp1 (Rno)
- Atf6 (activating transcription factor 6): marker via orthology, IEA based on Atf6 (Rno)
- Atf4 (activating transcription factor 4): marker via orthology, IEA based on Atf4 (Rno)
- Gjb6 (gap junction protein, beta 6): marker via orthology, IEA based on Gjb6 (Rno)
- Ntf3 (neurotrophin 3): marker via orthology, IEA based on Ntf3 (Rno)
- Eif2a (eukaryotic translation initiation factor 2A): marker via orthology, IEA based on Eif2a (Rno)
- Slc6a4 (solute carrier family 6 (neurotransmitter transporter, serotonin), member 4): marker via orthology, IEA based on Slc6a4 (Rno)
- Cx3cl1 (C-X3-C motif chemokine ligand 1): marker via orthology, IEA based on Cx3cl1 (Rno)
- Bdnf (brain derived neurotrophic factor): marker via orthology, IEA based on Bdnf (Rno)
- Parg (poly (ADP-ribose) glycohydrolase): marker via orthology, IEA based on Parg (Rno)
- Parp1 (poly (ADP-ribose) polymerase family, member 1): marker via orthology, IEA based on Parp1 (Rno)
- Ntrk3 (neurotrophic tyrosine kinase, receptor, type 3): marker via orthology, IEA based on Ntrk3 (Rno)
- Gja1 (gap junction protein, alpha 1): marker via orthology, IEA based on Gja1 (Rno)
- Cd44 (CD44 antigen): marker via orthology, IEA based on Cd44 (Rno)

Disease: borna disease
A viral infectious disease that results in infection, which affects dopaminergic neurotransmission located in central nervous system, has material basis in Borna disease virus (Orthobornavirus bornaense), which is transmitted by contact with infected oronasal secretions. The infection has symptom mood disturbances, has symptom behaviour disturbances, has symptom cognitive disturbances, has symptom neurologic disturbances, and has symptom movement impairment.
Identifier: DOID:5154
Synonyms: enzootic encephalomyelitis
Parent terms: is a Central Nervous System Infections; is a Animal Diseases; is a Mononegavirales Infections
